# growth hormone receptor complex

Organism: Macaca mulatta
Source: Gene Ontology annotations
Aspect: cellular component
Evidence codes: IBA biological aspect of ancestor; IEA electronic annotation

A receptor complex that consists of two identical subunits and binds growth hormone.

Genes annotated directly (1):
- GHR (growth hormone receptor): part of, IEA; IBA

Identifier: GO:0070195
Parent terms: is a signaling receptor complex
